Organism: Homo sapiens
Source: miEAA, NPInter mature

microRNAs (9):
hsa-miR-149-3p, hsa-miR-2114-3p, hsa-miR-3152-3p, hsa-miR-449b-3p, hsa-miR-494-3p, hsa-miR-550a-5p, hsa-miR-652-3p, hsa-miR-9-5p, hsa-miR-939-5p

microRNA set: KIF1A
